Organism: Homo sapiens
Source: Harmonizome dataset TargetScan Predicted Conserved microRNA Targets
Set type: microRNA
Association: target gene-microRNA associations predicted using conserved miRNA seed sequences
Measurement: association by computational motif search

Genes (568):
ATP2A2, PPM1A, MTMR12, RAP1GAP2, CIPC, ARF6, GUCY2C, GTF2A2, CCL13, ACSM5, POLR1E, THAP6, PRR27, EBF2, BMPR2, GLTP, SPRY1, CGRRF1, CDR2, SDHD, CDKN2AIP, SLC25A22, MAP2, GAN, COL5A1,
XYLT1, LYVE1, HMGN2, BIRC6, CYP19A1, DIO2, ORC4, CTDP1, POU3F2, PCGF5, PJA2, SDK1, HYCC2, UBE2B, ARHGAP20, CORO1C, TENM4, KIAA1755, NPAT, HOXA10, CADM1, INSR, SCAMP1, HTR3D, FOXO1,
C10orf71, PCK2, RAD51D, DDX5, SREK1IP1, ENAH, RBM39, RNF214, C1R, WDR1, SLC44A5, TMEM167A, SLC39A10, ZDHHC15, TBL1X, ATP11A, ARPC5, YWHAZ, FLRT1, USP49, SATB1, VPS52, TXLNG, FAT4, STOM,
LYPD6, USP9X, AMER2, SMARCA5, MPDZ, SEC22A, DNAJB12, YIPF3, APPBP2, CLCF1, TEAD1, TTLL6, ALCAM, DICER1, IKZF2, NCOA7, SLC26A4, MCMBP, STK32B, FBXO8, ARPC2, CUL4B, CAMK2B, SESN2, RBL1,
KLF3, DST, MBNL2, ACTC1, RAPGEFL1, MPZL1, IMPG2, PCDHA2, CACNA1A, PCDHA1, PCDHA6, PCDHA7, PCDHA4, PCDHA5, PCDHA8, PCDHA3, PCDHA9, TIMP2, PARPBP, MTMR8, ANO1, PCDHAC1, PCDHA12, PCDHA11, GTF2H1,
PCDHA10, ERCC4, PCDHAC2, TSLIG3A, PCDHA13, PPP2R3A, RHBDD2, TMEM62, ETV5, CCDC6, DIS3, MED13L, SH3PXD2A, TSPAN13, MAP3K1, COL4A1, SLC35A3, RSPO1, CTNNBIP1, FKBP5, SGMS1, SLC1A2, UBR1, NDFIP1, FRMD4A,
COPS2, FREM2, DCUN1D5, BMP6, GRAMD1C, PAPPA, CD59, LPCAT3, ADO, MEF2A, C9orf163, LMO7, ADNP2, VCPIP1, CRLS1, KDM2B, SEPTIN11, PCYT1B, STAG2, ABHD13, CAMK2G, PRCD, ABHD10, NAA25, AFF4,
SUB1, STMN2, NPAS3, TMCC3, STAMBP, ANKRD17, RCOR1, SUFU, SH3BGRL2, ICE1, SMIM13, ZC2HC1C, NOVA1, UBE2D3, TSHZ3, PWWP3B, SRSF2, PITHD1, RBM25, ZNF317, GPM6B, DNM1L, CLDN22, H3-3B, BCL11A,
SLC35D4, RBM14-RBM4, LYZL4, CYB561D1, RBM4, SYNCRIP, UFM1, CDH2, SPAST, NXPE3, RPE, PRKG2, CLASP2, HDHD2, RFTN1, CPEB2, UNC13B, CBFA2T2, FBRSL1, NDST3, DGKI, ANKFY1, ATOH8, VPS33A, WDR35,
SRGAP3, CMTR1, GRIK3, CCDC43, GJC1, TOX, WNT1, CACNA1G, CHURC1, MBP, TCEAL4, TOR1AIP2, UNC5C, CTTNBP2NL, MYORG, KLHL20, SOCS6, FOXP1, CFAP77, EPN2, CPLX4, SLTM, ADAMTSL1, CPT2, SOCS1,
KCTD9, ZNF792, UQCC1, PHF21A, PURA, C6orf62, AMER1, MAP3K20, STRIP2, TNRC18, GPC6, RABIF, BCR, CAMKV, SLC24A1, MRGBP, FAM76A, NRG4, ANO8, PEX13, SUSD6, PRKD1, KHDC4, LIMCH1, DYRK1A,
GPCPD1, TCEAL6, KBTBD4, NAA15, MTUS2, EML4, PAIP2B, BLOC1S5, RYR2, JARID2, ILF3, TMEM26, CNOT2, MAP1LC3A, ABTB3, TMEM178B, GNAI3, EFR3B, SLC5A3, DCP1A, CRACD, GARIN2, SMAD4, FUT9, IPO8,
DTX4, ZNF518B, ZKSCAN8, TUBB1, DCAF7, CLINT1, PTAR1, BACH1, AGPS, SLC28A3, AEBP2, RAPGEF2, GPR155, TAL1, TIA1, ERLIN2, SMC1A, TCEANC2, HCN4, POU2F2, TENM1, TMED10, CDH1, RASSF8, SOWAHC,
AP2B1, NFYB, QKI, GOSR1, DAPK1, ARHGAP30, ADAM17, SACM1L, DOK4, PAPOLG, RAB37, ZNF367, MINAR1, LINC03042, SERTM1, PDSS2, SMARCE1, NUFIP2, PLPPR5, PELI2, RFX7, KDM1B, LMX1B, MEGF10, KIAA0408,
ERO1B, KAT6B, AGFG1, RPP14, FOXO3, TRPS1, TFRC, DPP10, PATE3, ZNF629, SAMTOR, BCORL1, KCNQ3, TMEM158, CSDE1, RDH5, FAF2, IRF2BP2, RAB1A, LRRC28, CDON, DNALI1, THSD7A, SELENON, PNP,
FBXL2, CHKA, GSK3B, PLS3, ZFHX3, POLDIP2, ARHGEF6, RPRD2, CCNG2, NFIB, NACC2, PYM1, HSPA9, MTCP1, RMND5A, TMLHE, HSF5, TRAF6, SORL1, ADAMTS15, ADAMTS19, TET3, PDS5A, TMEM145, NIPBL,
CHD6, FSCN1, RSU1, ACVR2B, KCNJ2, IER5L, PRDM15, PTPRU, PRRC2C, ULK2, MIMS2, ERMAP, BCL11B, PYGO2, BAHCC1, ZFP91, UBE2L3, DUSP2, KMT2C, SELENOT, RCAN1, GNAL, FAM216B, BRAP, ARPP19,
SNX4, BUB3, ERG, GAB3, RAP2A, RANBP2, STRN, GPBP1, ZNF275, EFNB2, ATXN7L3, USP12, CYB5R3, NFIX, MTR, WIPF3, GATAD2A, TRIM62, GXYLT1, SHISAL1, NEUROD4, PDCD6IP, KLHL3, SLC7A14, DCP2,
CFAP44, ATG12, AIF1L, TACC1, RSKR, UBIAD1, PIK3R3, OPCML, ANKRD12, USP13, KSR2, ATG13, LPGAT1, SRSF3, TRAM2, RAPH1, PTPN3, ABI2, VGLL4, CSRNP3, HCFC2, BAHD1, NMNAT1, C6orf89, MEGF9,
OTP, AKT2, ITPRIPL2, OGT, TFEC, CYLD, CDX2, TNFAIP1, AAK1, LHFPL2, LUZP1, ELAVL1, AGO1, PHIP, AKAP5, AFF3, SETD7, LYRM2, TLK1, CPEB4, IGF2BP1, ATP1B4, PLXNA4, POU2F1, ENDOD1,
DGKE, ST8SIA3, ARHGAP31, FAIM2, IGF2, MCTS1, RASL12, SLC30A4, MARK4, PHACTR4, SEPTIN9, TRMT61A, RRP15, TSTD2, SRRM4, ARK2N, PGM3, GFRA1, SOX11, PURB, RAD23B, SLC16A14, MTMR9, VAMP4, TNPO1,
DCLK1, TNFSF15, SCAI, JMY, SLAIN2, ATXN7L3B, FOXN3, ZNRF3, MKLN1, CMKLR1, SMAD3, FUT4, MTF1, SSR1, C1orf21, ONECUT2, OTULIN, FGF2, KPNA4, RPRD1B, UBE2G2, LIN54, MCTP2, SLC24A4, WNK3,
MID2, TMOD2, BBX, GREM2, TANC2, MAF, RAB14, TLCD2, IRGQ, BTBD7, SAMD4A, PTGIS, MDM4, HSPA12A, TRIM25, RBM8A, NAV1, FAM227A

Set: hsa-miR-544
microRNA 544a. microRNAs (miRNAs) are short (20-24 nt) non-coding RNAs that are involved in post-transcriptional regulation of gene expression in multicellular organisms by affecting both the stability and translation of mRNAs. miRNAs are transcribed by RNA polymerase II as part of capped and polyadenylated primary transcripts (pri-miRNAs) that can be either protein-coding or non-coding. The primary transcript is cleaved by the Drosha ribonuclease III enzyme to produce an approximately 70-nt stem-loop precursor miRNA (pre-miRNA), which is further cleaved by the cytoplasmic Dicer ribonuclease to generate the mature miRNA and antisense miRNA star (miRNA*) products. The mature miRNA is incorporated into a RNA-induced silencing complex (RISC), which recognizes target mRNAs through imperfect base pairing with the miRNA and most commonly results in translational inhibition or destabilization of the target mRNA. The RefSeq represents the predicted microRNA stem-loop. [provided by RefSeq, Sep 2009] (NCBI Entrez Gene Database, 664613)
Link: http://www.targetscan.org/cgi-bin/targetscan/vert_70/targetscan.cgi?mirg=hsa-miR-544
